GO term: regulation of glycogen biosynthetic process
Species: Candida albicans SC5314
Database: Gene Ontology annotations
Description: Any process that modulates the frequency, rate or extent of the chemical reactions and pathways resulting in the formation of glycogen.
Identifier: GO:0005979
Synonyms: regulation of glycogen anabolism; regulation of glycogen biosynthesis; regulation of glycogen formation; regulation of glycogen synthesis
Parent terms: is a regulation of glucan biosynthetic process; is a regulation of glycogen metabolic process
Regulates: regulates glycogen biosynthetic process
Child terms with annotated genes: negative regulation of glycogen biosynthetic process (1)
Aspect: biological process
Evidence codes: IBA biological aspect of ancestor

Genes annotated directly (2):
- GAC1 (protein phosphatase regulator): involved in, IBA
- GAC2: involved in, IBA

Further genes annotated to more specific terms (1):
FUN31
